GO term: bile acid:sodium symporter activity
Species: Gallus gallus
Database: Gene Ontology annotations
Description: Enables the transfer of a solute or solutes from one side of a membrane to the other according to the reaction: bile acid(out) + Na+(out) = bile acid(in) + Na+(in).
Identifier: GO:0008508
Synonyms: sodium/bile acid symporter activity
Parent terms: is a organic acid:sodium symporter activity; is a bile acid transmembrane transporter activity; is a secondary active monocarboxylate transmembrane transporter activity
Aspect: molecular function
Evidence codes: IBA biological aspect of ancestor

Genes annotated directly (3):
- SLC10A1 (solute carrier family 10 member 1): enables, IBA
- SLC10A4 (solute carrier family 10 member 4): enables, IBA
- SLC10A2 (solute carrier family 10 member 2): enables, IBA
